# monoatomic ion channel activity (GO:0005216)

Organism: Homo sapiens
Source: miEAA, GO Annotations indirect mature

microRNAs (289):
hsa-miR-6816-5p, hsa-miR-3199, hsa-miR-4646-5p, hsa-miR-6881-3p, hsa-miR-449b-5p, hsa-miR-3918, hsa-miR-592, hsa-miR-6868-3p, hsa-miR-4326, hsa-miR-150-5p, hsa-miR-411-5p, hsa-miR-6832-5p, hsa-miR-3689b-3p, hsa-miR-193b-5p, hsa-miR-642a-5p, hsa-miR-1233-5p, hsa-miR-5088-5p, hsa-miR-129-5p, hsa-miR-6879-3p, hsa-miR-4469, hsa-miR-4777-5p, hsa-miR-608, hsa-miR-522-5p, hsa-miR-7106-5p, hsa-miR-4314,
hsa-miR-6836-5p, hsa-miR-3155a, hsa-miR-4743-3p, hsa-miR-6890-5p, hsa-miR-1277-5p, hsa-miR-7843-5p, hsa-miR-365b-5p, hsa-miR-760, hsa-miR-7977, hsa-miR-6885-3p, hsa-miR-1224-3p, hsa-miR-34c-5p, hsa-miR-597-5p, hsa-miR-1273h-5p, hsa-miR-5088-3p, hsa-miR-661, hsa-miR-590-3p, hsa-miR-495-5p, hsa-miR-365a-5p, hsa-miR-6877-3p, hsa-miR-6855-5p, hsa-miR-223-3p, hsa-miR-640, hsa-miR-194-5p, hsa-miR-1972,
hsa-miR-6735-5p, hsa-miR-877-3p, hsa-miR-378g, hsa-miR-149-3p, hsa-miR-5186, hsa-miR-450a-1-3p, hsa-miR-4775, hsa-miR-8079, hsa-miR-6766-5p, hsa-miR-4508, hsa-miR-30c-1-3p, hsa-miR-3155b, hsa-miR-433-3p, hsa-miR-657, hsa-miR-8062, hsa-miR-3170, hsa-miR-6742-3p, hsa-miR-4763-3p, hsa-miR-3934-5p, hsa-miR-5580-3p, hsa-miR-4801, hsa-miR-192-3p, hsa-miR-6841-5p, hsa-miR-4732-5p, hsa-miR-518e-5p,
hsa-miR-382-5p, hsa-miR-4436b-3p, hsa-miR-8052, hsa-miR-7106-3p, hsa-miR-5588-5p, hsa-miR-6778-3p, hsa-miR-484, hsa-miR-4433a-3p, hsa-miR-5002-3p, hsa-miR-519b-5p, hsa-miR-138-2-3p, hsa-miR-3183, hsa-miR-4799-3p, hsa-miR-331-3p, hsa-miR-204-3p, hsa-miR-510-5p, hsa-miR-4740-3p, hsa-miR-4451, hsa-miR-381-3p, hsa-miR-6513-5p, hsa-miR-3180, hsa-miR-4748, hsa-miR-3529-5p, hsa-miR-4674, hsa-miR-3127-5p,
hsa-miR-6823-3p, hsa-miR-3160-3p, hsa-miR-455-3p, hsa-miR-6501-5p, hsa-miR-98-5p, hsa-miR-337-3p, hsa-miR-125a-3p, hsa-miR-4256, hsa-miR-7110-5p, hsa-miR-3913-5p, hsa-miR-937-5p, hsa-miR-7703, hsa-miR-4645-5p, hsa-miR-6849-3p, hsa-miR-6769b-3p, hsa-miR-30c-2-3p, hsa-miR-4632-5p, hsa-miR-6879-5p, hsa-miR-3674, hsa-miR-335-5p, hsa-miR-3194-5p, hsa-miR-4722-5p, hsa-miR-921, hsa-miR-4755-5p, hsa-miR-3186-3p,
hsa-miR-3196, hsa-miR-4673, hsa-miR-526a-5p, hsa-miR-6499-3p, hsa-miR-3122, hsa-miR-3621, hsa-miR-6773-3p, hsa-miR-6758-3p, hsa-miR-4296, hsa-miR-1909-3p, hsa-miR-558, hsa-miR-3689c, hsa-miR-5582-5p, hsa-miR-6734-3p, hsa-miR-324-3p, hsa-miR-4755-3p, hsa-miR-6861-5p, hsa-miR-6868-5p, hsa-miR-6842-5p, hsa-miR-6780a-3p, hsa-miR-5087, hsa-miR-5006-3p, hsa-miR-4738-5p, hsa-miR-4286, hsa-miR-548ap-3p,
hsa-miR-6799-5p, hsa-miR-2053, hsa-miR-1228-3p, hsa-miR-518f-5p, hsa-miR-3924, hsa-miR-8068, hsa-miR-449a, hsa-miR-6850-3p, hsa-miR-6888-3p, hsa-miR-5092, hsa-miR-6731-5p, hsa-miR-6887-3p, hsa-miR-216a-3p, hsa-miR-548aa, hsa-miR-6845-3p, hsa-miR-211-5p, hsa-miR-523-5p, hsa-miR-4487, hsa-miR-3149, hsa-miR-7111-3p, hsa-miR-6715b-5p, hsa-miR-3192-5p, hsa-miR-197-3p, hsa-miR-204-5p, hsa-miR-508-5p,
hsa-miR-3180-3p, hsa-miR-4265, hsa-miR-186-3p, hsa-miR-4524b-3p, hsa-miR-202-5p, hsa-miR-8085, hsa-miR-766-3p, hsa-miR-555, hsa-miR-4464, hsa-miR-34a-5p, hsa-miR-668-3p, hsa-miR-3128, hsa-miR-6778-5p, hsa-miR-4707-5p, hsa-miR-519c-5p, hsa-miR-6883-5p, hsa-miR-943, hsa-miR-7154-5p, hsa-miR-887-5p, hsa-miR-215-3p, hsa-miR-6732-5p, hsa-miR-6890-3p, hsa-miR-4651, hsa-miR-4728-5p, hsa-miR-548au-3p,
hsa-miR-4731-3p, hsa-miR-6512-3p, hsa-miR-4778-3p, hsa-miR-6788-5p, hsa-miR-1245a, hsa-miR-1207-5p, hsa-miR-4439, hsa-miR-4720-5p, hsa-miR-4298, hsa-miR-4778-5p, hsa-miR-5702, hsa-miR-1227-3p, hsa-miR-30c-5p, hsa-miR-4269, hsa-miR-4524a-3p, hsa-miR-219a-5p, hsa-miR-623, hsa-miR-6756-5p, hsa-miR-1324, hsa-miR-4322, hsa-miR-342-3p, hsa-miR-3665, hsa-miR-764, hsa-miR-4793-3p, hsa-miR-379-5p,
hsa-miR-6780a-5p, hsa-miR-6895-5p, hsa-miR-2276-5p, hsa-miR-4437, hsa-miR-3184-5p, hsa-miR-6801-5p, hsa-miR-4659a-3p, hsa-miR-128-3p, hsa-miR-4659b-3p, hsa-miR-6825-5p, hsa-miR-3681-3p, hsa-miR-6716-5p, hsa-miR-141-5p, hsa-miR-6878-5p, hsa-miR-22-3p, hsa-miR-6508-5p, hsa-miR-4767, hsa-miR-4650-5p, hsa-miR-4666a-5p, hsa-miR-6722-3p, hsa-miR-143-5p, hsa-miR-6819-3p, hsa-miR-383-3p, hsa-miR-205-3p, hsa-miR-4650-3p,
hsa-miR-6721-5p, hsa-miR-6812-3p, hsa-miR-3689a-3p, hsa-miR-455-5p, hsa-miR-4735-5p, hsa-miR-518d-5p, hsa-miR-6785-5p, hsa-miR-30b-3p, hsa-miR-5693, hsa-miR-6779-5p, hsa-miR-4797-5p, hsa-miR-3136-5p, hsa-miR-5586-3p, hsa-miR-8067, hsa-miR-26b-5p, hsa-miR-627-3p, hsa-miR-6752-5p, hsa-miR-6089, hsa-miR-6720-5p, hsa-miR-548t-3p, hsa-miR-6506-5p, hsa-miR-6132, hsa-miR-1182, hsa-miR-1302, hsa-miR-6892-3p,
hsa-miR-423-5p, hsa-miR-3606-5p, hsa-miR-935, hsa-miR-500b-3p, hsa-miR-4723-3p, hsa-miR-6814-5p, hsa-miR-519a-5p, hsa-miR-619-5p, hsa-miR-3667-3p, hsa-miR-6499-5p, hsa-miR-520c-5p, hsa-miR-6516-5p, hsa-miR-34a-3p, hsa-miR-3691-3p
